TG(18:4(6Z,9Z,12Z,15Z)/16:1(9Z)/22:5(7Z,10Z,13Z,16Z,19Z))
Homo sapiens, Harmonizome dataset HMDB Metabolites of Enzymes

Link: http://www.hmdb.ca/metabolites/HMDB55408
Set type: metabolite
Association: protein-metabolite associations by manual literature curation
Measurement: association by literature curation

Genes (34):
- APOE (apolipoprotein E)
- PLB1 (phospholipase B1)
- APOB (apolipoprotein B)
- CES1 (carboxylesterase 1)
- SLC27A1 (solute carrier family 27 member 1)
- MOGAT1 (monoacylglycerol O-acyltransferase 1)
- MOGAT3 (monoacylglycerol O-acyltransferase 3)
- PNLIPRP1 (pancreatic lipase related protein 1)
- MGLL (monoglyceride lipase)
- PNPLA3 (patatin like domain 3, 1-acylglycerol-3-phosphate O-acyltransferase)
- LIPC (lipase C, hepatic type)
- CPT2 (carnitine palmitoyltransferase 2)
- MOGAT2 (monoacylglycerol O-acyltransferase 2)
- APOC3 (apolipoprotein C3)
- CPT1B (carnitine palmitoyltransferase 1B)
- DGAT1 (diacylglycerol O-acyltransferase 1)
- LIPA (lipase A, lysosomal acid type)
- CD36 (CD36 molecule (CD36 blood group))
- LIPE (lipase E, hormone sensitive type)
- CETP (cholesteryl ester transfer protein)
- DGAT2 (diacylglycerol O-acyltransferase 2)
- CEL (carboxyl ester lipase)
- P4HB (prolyl 4-hydroxylase subunit beta)
- PNLIPRP2 (pancreatic lipase related protein 2 (gene/pseudogene))
- LIPF (lipase F, gastric type)
- LPL (lipoprotein lipase)
- LIPG (lipase G, endothelial type)
- APOA1 (apolipoprotein A1)
- CPT1A (carnitine palmitoyltransferase 1A)
- PNPLA4 (patatin like domain 4, phospholipase and triacylglycerol lipase)
- APOA4 (apolipoprotein A4)
- APOA5 (apolipoprotein A5)
- MTTP (microsomal triglyceride transfer protein)
- PNLIP (pancreatic lipase)
